familial lipoprotein lipase deficiency pathway
Homo sapiens, Rat Genome Database Pathway Ontology annotations

An inherited condition resulting from alteration in lipid metabolism due to defects in lipase or apolipoprotein functions.

Identifier: PW:0002557
Synonyms: familial chylomiconemia syndrome pathway; familial hyperlipoproteinemia type I pathway; familial LPL deficiency pathway; Fredrickson type I hyperlipoproteinemia pathway; Fredrickson type I lipemia pathway; hypercholesterinemic xanthomatosis pathway
Parent terms: is a inborn error of lipid metabolism pathway
Evidence codes: EXP inferred from experiment

Genes annotated directly: EXP from SMPDB (13):
AGPAT1, AKR1B1, ALDH3A1, DGKA, GK, GLYCTK, GPAM, GPD1, GPD2, LIPC, LPL, PLPP1, PLPP2
